# PD228984

Organism: Homo sapiens
Source: Probes & Drugs

Targets (5):
- ALDH1A1 (aldehyde dehydrogenase 1 family member A1): biochemical pActivity 5.05
- CA1 (carbonic anhydrase 1): biochemical pActivity 7.16
- CA2 (carbonic anhydrase 2): biochemical pActivity 7.55
- CA4 (carbonic anhydrase 4): biochemical pActivity 7.41
- CA5A (carbonic anhydrase 5A): biochemical pActivity 7.59
